Anemia, Microangiopathic
Homo sapiens, DisGeNET, curated associations

UMLS: C0002889
Class: Disease or Syndrome

Associated genes (13):
- COL4A1 (collagen type IV alpha 1 chain): score 0.30; CTD; 1 papers
- EPO (erythropoietin): score 0.30; CTD; 3 papers
- G6PD (glucose-6-phosphate dehydrogenase): score 0.30; CTD; 3 papers
- GCLC (glutamate-cysteine ligase catalytic subunit): score 0.30; CTD; 1 papers
- GPI (glucose-6-phosphate isomerase): score 0.30; CTD; 1 papers
- GSR (glutathione-disulfide reductase): score 0.30; CTD; 1 papers
- HMOX1 (heme oxygenase 1): score 0.30; CTD; 1 papers
- IFNA2 (interferon alpha 2): score 0.30; CTD; 3 papers
- ITPA (inosine triphosphatase): score 0.30; CTD; 1 papers
- SLC4A1 (solute carrier family 4 member 1 (Diego blood group)): score 0.30; CTD; 1 papers
- SPTB (spectrin beta, erythrocytic): score 0.30; CTD; 1 papers
- TPI1 (triosephosphate isomerase 1): score 0.30; CTD; 1 papers
- EIF2AK1 (eukaryotic translation initiation factor 2 alpha kinase 1): score 0.30; CTD; 1 papers
